Organism: Homo sapiens
Source: Harmonizome dataset HMDB Metabolites of Enzymes
Set type: metabolite
Association: protein-metabolite associations by manual literature curation
Measurement: association by literature curation

Genes (34):
- APOA1 (apolipoprotein A1)
- APOA4 (apolipoprotein A4)
- APOA5 (apolipoprotein A5)
- APOB (apolipoprotein B)
- APOC3 (apolipoprotein C3)
- APOE (apolipoprotein E)
- CD36 (CD36 molecule (CD36 blood group))
- CEL (carboxyl ester lipase)
- CES1 (carboxylesterase 1)
- CETP (cholesteryl ester transfer protein)
- CPT1A (carnitine palmitoyltransferase 1A)
- CPT1B (carnitine palmitoyltransferase 1B)
- CPT2 (carnitine palmitoyltransferase 2)
- DGAT1 (diacylglycerol O-acyltransferase 1)
- DGAT2 (diacylglycerol O-acyltransferase 2)
- LIPA (lipase A, lysosomal acid type)
- LIPC (lipase C, hepatic type)
- LIPE (lipase E, hormone sensitive type)
- LIPF (lipase F, gastric type)
- LIPG (lipase G, endothelial type)
- LPL (lipoprotein lipase)
- MGLL (monoglyceride lipase)
- MOGAT1 (monoacylglycerol O-acyltransferase 1)
- MOGAT2 (monoacylglycerol O-acyltransferase 2)
- MOGAT3 (monoacylglycerol O-acyltransferase 3)
- MTTP (microsomal triglyceride transfer protein)
- P4HB (prolyl 4-hydroxylase subunit beta)
- PLB1 (phospholipase B1)
- PNLIP (pancreatic lipase)
- PNLIPRP1 (pancreatic lipase related protein 1)
- PNLIPRP2 (pancreatic lipase related protein 2 (gene/pseudogene))
- PNPLA3 (patatin like domain 3, 1-acylglycerol-3-phosphate O-acyltransferase)
- PNPLA4 (patatin like domain 4, phospholipase and triacylglycerol lipase)
- SLC27A1 (solute carrier family 27 member 1)

Set: TG(20:4(5Z,8Z,11Z,14Z)/18:3(6Z,9Z,12Z)/22:2(13Z,16Z))
Link: http://www.hmdb.ca/metabolites/HMDB54189
